Set: GEMIN6
Species: Homo sapiens
Database: Enrichr library BioPlex 2017
Set type: proteins that physically interact with the named protein or belong to its complex
Resource: http://bioplex.hms.harvard.edu/

Genes (15):
- GEMIN8 (gem nuclear organelle associated protein 8)
- SMN2 (survival of motor neuron 2, centromeric)
- AVP (arginine vasopressin)
- SIGLECL1 (SIGLEC family like 1)
- DDX20 (DEAD-box helicase 20)
- STRAP (serine/threonine kinase receptor associated protein)
- SNRNP70 (small nuclear ribonucleoprotein U1 subunit 70)
- GEMIN2 (gem nuclear organelle associated protein 2)
- SNRPG (small nuclear ribonucleoprotein polypeptide G)
- SNRPE (small nuclear ribonucleoprotein polypeptide E)
- SNRPF (small nuclear ribonucleoprotein polypeptide F)
- GEMIN4 (gem nuclear organelle associated protein 4)
- RAB17 (RAB17, member RAS oncogene family)
- P2RY12 (purinergic receptor P2Y12)
- NCKIPSD (NCK interacting protein with SH3 domain)
